Phenotype: chemical compound accumulation: increased (C20-C26 saturated fatty acid)
Species: Saccharomyces cerevisiae S288C
Database: Saccharomyces Genome Database phenotype annotations
Parent terms: is a chemical compound accumulation: increased

Genes whose perturbation gives this phenotype (1):
- ELO2 (fatty acid elongase ELO2): overexpression, classical genetics, 6-fold increase PMID:9988704
